Organism: Homo sapiens
Source: miEAA, GO Annotations indirect mature

microRNAs (151):
hsa-miR-19a-3p, hsa-miR-4797-5p, hsa-miR-25-3p, hsa-miR-661, hsa-miR-4662b, hsa-miR-30c-5p, hsa-miR-423-5p, hsa-miR-1248, hsa-miR-23a-3p, hsa-miR-135a-5p, hsa-miR-766-3p, hsa-miR-151a-5p, hsa-miR-516a-5p, hsa-miR-6807-5p, hsa-miR-4432, hsa-miR-212-3p, hsa-miR-6720-5p, hsa-miR-375-3p, hsa-miR-183-5p, hsa-miR-377-5p, hsa-miR-6507-3p, hsa-miR-3187-5p, hsa-miR-6765-5p, hsa-miR-92a-2-5p, hsa-miR-3934-5p,
hsa-miR-514b-5p, hsa-miR-125a-5p, hsa-let-7i-5p, hsa-miR-4426, hsa-miR-32-5p, hsa-let-7f-5p, hsa-miR-93-5p, hsa-miR-512-5p, hsa-miR-34a-3p, hsa-miR-371a-3p, hsa-miR-33b-5p, hsa-miR-508-5p, hsa-let-7a-5p, hsa-miR-622, hsa-miR-3200-3p, hsa-miR-548au-3p, hsa-miR-25-5p, hsa-miR-148a-3p, hsa-miR-449a, hsa-miR-184, hsa-miR-4699-3p, hsa-miR-34b-3p, hsa-miR-612, hsa-miR-367-3p, hsa-miR-561-3p,
hsa-miR-599, hsa-miR-8074, hsa-miR-34b-5p, hsa-miR-92a-1-5p, hsa-miR-373-3p, hsa-miR-5197-5p, hsa-miR-429, hsa-miR-33a-5p, hsa-miR-34c-5p, hsa-miR-129-2-3p, hsa-miR-29b-3p, hsa-miR-320a-3p, hsa-miR-19b-1-5p, hsa-miR-6872-3p, hsa-miR-487b-3p, hsa-miR-6512-3p, hsa-miR-335-5p, hsa-miR-5189-5p, hsa-miR-3157-5p, hsa-let-7c-5p, hsa-miR-1285-3p, hsa-miR-4647, hsa-miR-130a-3p, hsa-miR-513c-5p, hsa-miR-7-5p,
hsa-miR-320b, hsa-miR-1827, hsa-miR-451a, hsa-miR-20a-5p, hsa-miR-135b-5p, hsa-miR-222-3p, hsa-miR-363-3p, hsa-miR-16-2-3p, hsa-miR-4677-3p, hsa-miR-4691-3p, hsa-miR-186-5p, hsa-miR-30d-3p, hsa-let-7g-5p, hsa-miR-126-5p, hsa-miR-503-5p, hsa-miR-378a-3p, hsa-miR-106b-5p, hsa-miR-4325, hsa-miR-4510, hsa-miR-196a-5p, hsa-miR-34a-5p, hsa-miR-26a-5p, hsa-miR-4289, hsa-miR-324-3p, hsa-miR-1228-3p,
hsa-miR-6860, hsa-miR-1294, hsa-miR-29a-3p, hsa-miR-30d-5p, hsa-miR-615-3p, hsa-miR-586, hsa-miR-98-5p, hsa-miR-4762-5p, hsa-miR-124-3p, hsa-miR-6849-3p, hsa-miR-3133, hsa-miR-7703, hsa-miR-195-3p, hsa-miR-185-5p, hsa-miR-19b-2-5p, hsa-miR-6504-3p, hsa-miR-4668-5p, hsa-let-7b-5p, hsa-miR-4316, hsa-miR-155-5p, hsa-miR-30e-3p, hsa-miR-3159, hsa-miR-455-3p, hsa-miR-744-5p, hsa-miR-17-5p,
hsa-miR-24-3p, hsa-miR-889-5p, hsa-miR-16-5p, hsa-miR-148a-5p, hsa-miR-939-3p, hsa-miR-6086, hsa-miR-196b-5p, hsa-miR-145-5p, hsa-miR-552-3p, hsa-miR-21-5p, hsa-miR-1304-5p, hsa-miR-2682-5p, hsa-miR-494-3p, hsa-let-7d-5p, hsa-miR-3919, hsa-miR-655-5p, hsa-miR-92a-3p, hsa-miR-125a-3p, hsa-miR-7151-3p, hsa-miR-30a-3p, hsa-let-7e-5p, hsa-miR-302a-5p, hsa-miR-449c-5p, hsa-miR-940, hsa-miR-92b-3p,
hsa-miR-323a-3p

microRNA set: protein-DNA complex disassembly (GO:0032986)
